Organism: Canis lupus familiaris
Source: Gene Ontology annotations
Aspect: biological process
Evidence codes: IBA biological aspect of ancestor; IEA electronic annotation; ISS sequence or structural similarity

Genes annotated directly (4):
- NR4A1 (nuclear receptor subfamily 4 group A member 1): involved in, ISS; IBA; IEA
- NR4A3 (nuclear receptor subfamily 4 group A member 3): involved in, IBA; IEA
- NR4A2 (nuclear receptor subfamily 4 group A member 2): involved in, IBA; IEA
- RARA (retinoic acid receptor alpha): involved in, IEA; IBA

Genes annotated directly: involved in, IEA (4):
CRHR1 CRHR2 RARB RARG

GO term: cellular response to corticotropin-releasing hormone stimulus
Any process that results in a change in state or activity of a cell (in terms of movement, secretion, enzyme production, gene expression, etc.) as a result of a corticotropin-releasing hormone stimulus. Corticotropin-releasing hormone is a peptide hormone involved in the stress response.
Identifier: GO:0071376
Synonyms: cellular response to corticoliberin stimulus; cellular response to corticotropin-releasing factor stimulus; cellular response to CRF stimulus; cellular response to CRH stimulus
Parent terms: is a response to corticotropin-releasing hormone; is a cellular response to peptide hormone stimulus
